# regulation of exocytosis

Organism: Dictyostelium discoideum
Source: Gene Ontology annotations
Aspect: biological process
Evidence codes: IMP mutant phenotype

Any process that modulates the frequency, rate or extent of exocytosis.

Genes annotated directly (2):
- DDB_G0288147 (PKC domain-containing protein, PE/DAG binding): acts upstream of or within, IMP PMID:35362518
- DDB_G0291275 (hypothetical protein): acts upstream of or within, IMP PMID:22357942

Further genes annotated to more specific terms (5):
cpnA, ndkC-1, ndkC-2, paxB, pldB

Identifier: GO:0017157
Parent terms: is a regulation of vesicle-mediated transport; is a regulation of secretion by cell
Regulates: regulates exocytosis
Child terms with annotated genes: negative regulation of exocytosis (3); positive regulation of exocytosis (2)
